# saccharopine dehydrogenase (NAD+, L-glutamate-forming) activity

Organism: Drosophila melanogaster
Source: Gene Ontology annotations
Aspect: molecular function
Evidence codes: IEA electronic annotation; ISS sequence or structural similarity

Catalysis of the reaction: L-saccharopine + H2O + NAD+ = L-glutamate + allysine + H+ + NADH.

Genes annotated directly (1):
- LKRSDH (Lysine ketoglutarate reductase/saccharopine dehydrogenase): enables, IEA; ISS

Identifier: GO:0047131
Parent terms: is a saccharopine dehydrogenase activity
